Organism: Homo sapiens
Source: DIANA-TarBase v9 (part 1 of 2)

Targets supported by CLASH (1):
MAZ

Targets supported by CLASH, Chimeric fragments, HITS-CLIP, PAR-CLIP, qCLASH (1):
- MSL2 (MSL complex subunit 2)

Targets supported by CLASH, HITS-CLIP (2):
EXOC2, AGO1

Targets supported by Chimeric fragments (2):
CPEB3 MFAP3

Targets supported by Chimeric fragments, HITS-CLIP (4):
JKAMP MTMR6 SMIM13 RAB11FIP2

Targets supported by Chimeric fragments, HITS-CLIP, Microarrays, PAR-CLIP (2):
- CELSR3 (cadherin EGF LAG seven-pass G-type receptor 3)
- SCML1 (Scm polycomb group protein like 1)

Targets supported by Chimeric fragments, HITS-CLIP, PAR-CLIP (9):
- ZNF770 (zinc finger protein 770)
- HIC2 (HIC ZBTB transcriptional repressor 2)
- PHF13 (PHD finger protein 13)
- RPRD1A (regulation of nuclear pre-mRNA domain containing 1A)
- AGO2 (argonaute RISC catalytic component 2)
- RPA2 (replication protein A2)
- DDAH1 (dimethylarginine dimethylaminohydrolase 1)
- ZFAND5 (zinc finger AN1-type containing 5)
- CHD7 (chromodomain helicase DNA binding protein 7)

Targets supported by Chimeric fragments, HITS-CLIP, PAR-CLIP, qCLASH (1):
ZBTB39

Targets supported by Chimeric fragments, PAR-CLIP (3):
CLN8 DLD WIPF2

Targets supported by HITS-CLIP (4111):
AAGAB, AASDH, AASS, ABAT, ABCA1, ABCA5, ABCB1, ABCB7, ABCC2, ABCC3, ABCC9, ABCD2, ABCE1, ABCF1, ABHD10, ABHD13, ABHD18, ABHD6, ABI1, ABI2, ABI3BP, ABL2, ABLIM1, ABLIM3, ABR,
ABRACL, ABTB3, ACACA, ACADSB, ACAT2, ACBD3, ACBD5, ACE, ACER3, ACLY, ACOT9, ACP2, ACP3, ACP6, ACSL1, ACSL3, ACSL4, ACSL6, ACTL6A, ACTR10, ACTR3, ACTR3B, ACTR8, ACVR1C, ACVR2B,
ADAM11, ADAM12, ADAM17, ADAM23, ADAM33, ADAMTS1, ADAMTS12, ADAMTS3, ADAMTS6, ADAMTS9, ADAR, ADARB1, ADAT1, ADCY1, ADCY2, ADCY3, ADCY5, ADCY6, ADCY8, ADCY9, ADCYAP1, ADD1, ADD3, ADGRA2, ADGRA3,
ADGRB2, ADGRD1, ADGRE5, ADGRF5, ADGRG6, ADGRL2, ADGRL3, ADGRL4, ADGRV1, ADIPOR2, ADK, ADNP2, ADORA2B, ADPGK, ADRA2A, ADRA2C, ADRB1, ADSL, ADSS2, AFAP1, AFAP1L2, AFF2, AFF3, AFG2A, AFG2B,
AFM, AFP, AFTPH, AGAP1, AGBL2, AGFG1, AGGF1, AGL, AGO3, AGO4, AGPAT4, AGPS, AGT, AGTPBP1, AHCTF1, AHI1, AHSA1, AIFM3, AJAP1, AK1, AK5, AKAP13, AKAP6, AKAP9, AKIP1,
AKIRIN2, AKR1A1, AKR1C2, AKTIP, ALB, ALCAM, ALDH18A1, ALDH1B1, ALDH1L1, ALDH3A2, ALDOB, ALG13, ALG2, ALG3, ALG5, ALG8, ALK, ALMS1, ALX1, AMER1, AMER2, AMFR, AMIGO2, AMOT, AMOTL1,
AMPH, AMZ2, ANAPC16, ANGEL1, ANGPT1, ANK2, ANKAR, ANKH, ANKHD1, ANKHD1-EIF4EBP3, ANKIB1, ANKLE2, ANKMY2, ANKRD12, ANKRD13A, ANKRD13C, ANKRD28, ANKRD33B, ANKRD36C, ANKRD40, ANKS1A, ANKS1B, ANO10, ANO3, ANO4,
ANP32A, ANTXR1, ANTXR2, ANXA5, AOPEP, AP1AR, AP1G1, AP2A2, AP2B1, AP2S1, AP3B1, AP3D1, AP3M1, AP3M2, AP3S2, AP4E1, AP5M1, APAF1, APBA1, APBB1, APBB2, APC, APH1B, APOB, APOH,
APOLD1, APOOL, APPBP2, APPL1, APPL2, AQR, ARAP3, ARB2A, ARF1, ARF4, ARF6, ARFGEF2, ARFGEF3, ARGLU1, ARHGAP1, ARHGAP10, ARHGAP11A-SCG5, ARHGAP17, ARHGAP18, ARHGAP19, ARHGAP19-SLIT1, ARHGAP20, ARHGAP26, ARHGAP29, ARHGAP31,
ARHGAP32, ARHGAP39, ARHGAP42, ARHGEF10, ARHGEF12, ARHGEF18, ARHGEF25, ARHGEF28, ARHGEF3, ARHGEF6, ARHGEF7, ARID1B, ARID2, ARID3A, ARID3B, ARID4B, ARK2N, ARL1, ARL17B, ARL2BP, ARL6, ARL6IP6, ARL8B, ARMC1, ARMC8,
ARMCX1, ARMCX3, ARMCX6, ARMH3, ARNT2, ARPC5, ARPC5L, ARPIN-AP3S2, ARPP21, ARRDC4, ARSB, ARSJ, ARVCF, ASAH1, ASAP1, ASB1, ASB3, ASB7, ASPM, ASXL1, ASXL3, ATAD2, ATAD2B, ATAD3A, ATAD3C,
ATAD5, ATAT1, ATF1, ATF2, ATF7, ATF7-NPFF, ATF7IP, ATG10, ATG13, ATG16L1, ATG4B, ATG4C, ATG7, ATL1, ATL3, ATM, ATMIN, ATN1, ATP10A, ATP11A, ATP11B, ATP11C, ATP1A1, ATP2B2, ATP2C1,
ATP5F1A, ATP5MF-PTCD1, ATP5MJ, ATP5PD, ATP6AP2, ATP6V0A2, ATP6V0E1, ATP6V1A, ATP6V1C1, ATP6V1E1, ATP6V1G1, ATP6V1G2-DDX39B, ATP6V1H, ATP7A, ATP8A2, ATP8B1, ATP8B4, ATP9A, ATPAF1, ATR, ATRN, ATRNL1, ATRX, ATXN2, ATXN2L,
AURKA, AUTS2, AXIN2, AXL, AZI2, B2M, B3GALNT1, B3GALNT2, B3GALT2, B3GALT5, B3GAT1, B3GNT2, B4GALT3, B4GALT4, BACH2, BAG5, BAHD1, BAIAP2L1, BANP, BAZ1A, BBS10, BBS5, BBS7, BCAR1, BCAS3,
BCAT1, BCCIP, BCKDHB, BCL11A, BCL11B, BCL2L1, BCL2L11, BCL2L13, BCL2L15, BCL2L2, BCL6, BCL7A, BCOR, BCORL1, BDKRB2, BDNF, BDP1, BECN1, BEND3, BEND6, BEX3, BFAR, BHLHE40, BHLHE41, BICC1,
BICD1, BICDL1, BICRAL, BIRC2, BIRC6, BLOC1S1, BLOC1S2, BLOC1S5-TXNDC5, BLTP1, BLTP2, BMAL2, BMI1, BMPR1B, BMPR2, BMS1, BNC1, BORCS5, BPNT2, BRAF, BRAP, BRCA1, BRD7, BRI3BP, BRINP2, BRIP1,
BRIX1, BROX, BRPF3, BSN, BTAF1, BTBD1, BTBD3, BTBD8, BTBD9, BTC, BTG1, BTRC, BUB1, BUB1B, BUB3, BZW1, BZW2, C11orf24, C11orf68, C11orf87, C14orf119, C15orf61, C18orf54, C19orf12, C1orf115,
C1QC, C1QL3, C1QTNF4, C1S, C2CD5, C3AR1, C3orf18, C3orf80, C4orf46, C4orf54, C6orf120, C8orf76, C9orf40, CA10, CA2, CA8, CAB39, CAB39L, CABIN1, CABYR, CACNA1D, CACNA1E, CACNA2D1, CACNB1, CACNB4,
CACNG2, CACNG3, CACNG7, CADM2, CADM4, CADPS, CADPS2, CALB2, CALCRL, CALR, CALU, CAMK1D, CAMK2A, CAMK2G, CAMK2N2, CAMKK2, CAMKV, CAMLG, CAMSAP2, CAMTA1, CANT1, CAP1, CAP2, CAPN2, CAPN5,
CAPN7, CARF, CARHSP1, CARMIL1, CASD1, CASP10, CASQ2, CASTOR2, CAT, CAV1, CBFA2T3, CBLN1, CBLN4, CBR4, CBX2, CBX3, CC2D2A, CC2D2B, CCAR1, CCDC127, CCDC138, CCDC146, CCDC152, CCDC186, CCDC25,
CCDC50, CCDC6, CCDC88A, CCDC90B, CCN2, CCNA2, CCNB1, CCNE1, CCNG1, CCNI, CCNJ, CCNL2, CCNT1, CCNYL1, CCP110, CCPG1, CCSAP, CCSER2, CCT2, CCT4, CCT5, CCT8, CCZ1, CD151, CD274,
CD2BP2, CD36, CD47, CD59, CD63, CD81, CD99L2, CDC16, CDC25B, CDC27, CDC42BPA, CDC42SE1, CDC50A, CDC7, CDCA2, CDCA8, CDH1, CDH10, CDH11, CDH13, CDH18, CDH20, CDK14, CDK16, CDK19,
CDK5RAP1, CDKL2, CDKN1C, CDON, CDS2, CDV3, CDYL, CEBPA, CEBPB, CEBPD, CEBPZ, CELF2, CELF4, CELF5, CELSR2, CEMIP, CENATAC, CENPI, CENPL, CENPO, CENPQ, CEP128, CEP135, CEP15, CEP170,
CEP19, CEP250, CEP290, CEP41, CEP70, CEP97, CEPT1, CERS1, CERS2, CERS6, CERT1, CFAP298, CFAP418, CFAP47, CFAP91, CFAP97, CFDP1, CFH, CFL2, CGRRF1, CH25H, CHAF1B, CHCHD6, CHCHD7, CHD3,
CHD6, CHD8, CHD9, CHGB, CHIC1, CHL1, CHML, CHMP1B, CHMP3, CHMP4B, CHMP5, CHMP7, CHN1, CHPT1, CHRNB1, CHST1, CHST14, CHSY1, CHTF18, CIAO2A, CIP2A, CIRBP, CISD2, CISD3, CIT,
CKMT2, CKS1B, CLASP1, CLASP2, CLCN4, CLCN5, CLEC16A, CLINT1, CLIP1, CLIP3, CLK1, CLMN, CLPB, CLPX, CLSPN, CLSTN1, CLSTN2, CLSTN3, CLTCL1, CLVS1, CMC4, CMKLR2, CMTM3, CMTM4, CMTM6,
CMTR1, CNDP2, CNEP1R1, CNIH4, CNKSR2, CNNM2, CNOT1, CNOT10, CNOT11, CNOT6L, CNOT7, CNOT8, CNR1, CNRIP1, CNST, CNTN1, CNTN4, CNTNAP1, CNTNAP2, CNTNAP4, CNTNAP5, COASY, COBLL1, COG3, COG5,
COL12A1, COL13A1, COL14A1, COL25A1, COL27A1, COL4A1, COL5A1, COL5A2, COL6A3, COL8A1, COL9A3, COLGALT1, COMMD3-BMI1, COPA, COPB1, COPB2, COPE, COPG2, COPRS, COPS6, COPS7B, CORO1C, CORO2B, COTL1, COX7C,
CP, CPA4, CPB1, CPD, CPEB2, CPLANE1, CPLX2, CPNE3, CPNE8, CPOX, CPQ, CPS1, CPSF1, CPSF2, CPSF6, CPSF7, CPT2, CRABP1, CRACD, CRAMP1, CRBN, CREB1, CREB3L2, CREBBP, CREBL2,
CREBRF, CREG1, CRELD1, CREM, CRIM1, CRISPLD1, CRISPLD2, CRKL, CRLF3, CRNKL1, CRTC1, CRY1, CRY2, CRYL1, CSDE1, CSE1L, CSGALNACT1, CSGALNACT2, CSMD1, CSMD3, CSNK1E, CSNK2A1, CSNK2B, CSRNP3, CSTF2T,
CSTPP1, CTBP2, CTCF, CTDP1, CTDSP2, CTDSPL, CTH, CTHRC1, CTIF, CTNNA2, CTNNA3, CTNNAL1, CTNNBIP1, CTNND2, CTPS2, CTR9, CTSB, CTTN, CTTNBP2, CUBN, CUL1, CUL3, CUL4A, CUL4B, CUL7,
CUX2, CWC22, CX3CR1, CXXC4, CYB5D1, CYB5R4, CYBB, CYBRD1, CYCS, CYFIP1, CYFIP2, CYP2U1, CYP51A1, CYP7B1, CYRIA, CYTH1, CYYR1, DAAM1, DACH1, DAGLA, DAGLB, DAP, DAPK1, DBF4, DBI,
DBN1, DBNL, DBR1, DCAF16, DCAF17, DCAF4, DCAF5, DCAF6, DCAF8, DCK, DCLRE1A, DCP2, DCTN2, DCTN5, DCUN1D3, DCUN1D5, DCX, DDB1, DDHD2, DDIT3, DDOST, DDR1, DDR2, DDX17, DDX23,
DDX31, DDX3Y, DDX42, DDX46, DDX47, DDX52, DDX59, DEK, DELE1, DENND1A, DENND2B, DENND2C, DENND4A, DENND4C, DENND5A, DENND5B, DENND6A, DENR, DEPDC1, DEPDC1B, DERA, DERL2, DESI1, DET1, DGKB,
DGKE, DGKG, DGKZ, DHTKD1, DHX15, DHX16, DHX30, DHX35, DHX38, DHX8, DHX9, DIAPH1, DIAPH2, DIAPH3, DIP2A, DIP2B, DIRAS2, DIS3L, DIS3L2, DISP1, DISP2, DIXDC1, DLC1, DLG1, DLG2,
DLG5, DLGAP2, DLGAP4, DLX1, DMAC2L, DMD, DMXL1, DMXL2, DNA2, DNAAF9, DNAH6, DNAH7, DNAJA1, DNAJA3, DNAJB1, DNAJB11, DNAJB14, DNAJC10, DNAJC11, DNAJC14, DNAJC15, DNAJC18, DNAJC2, DNAJC21, DNAJC25-GNG10,
DNAJC3, DNAJC6, DNAJC8, DNASE1L1, DNER, DNM1L, DNMBP, DNMT3A, DOCK1, DOCK10, DOCK5, DOCK7, DOCK9, DOK5, DOK6, DOLK, DOP1A, DOP1B, DPF1, DPM1, DPP3, DPP6, DPY19L2, DPY19L3, DPY19L4,
DPYD, DPYSL2, DPYSL3, DRG2, DROSHA, DSC2, DSCAM, DSP, DST, DSTN, DSTYK, DTX2, DTX3L, DUS2, DUS4L, DUS4L-BCAP29, DUSP1, DUSP11, DUSP16, DUSP4, DUSP6, DUT, DYM, DYNC1H1, DYNC1I1,
DYNC1I2, DYNC1LI1, DYNC2H1, DYNC2LI1, DYNLL2, DYRK2, DYSF, DZANK1, DZIP1, DZIP3, E2F3, E2F6, E2F8, EBAG9, EBF1, EBF2, EBF3, EBF4, ECD, ECH1, ECT2, EDIL3, EDNRA, EEA1, EED,
EEF1G, EEF2K, EEIG1, EFCAB14, EFEMP1, EFHD2, EFNA5, EFNB2, EFR3B, EGFR, EGLN1, EGR1, EGR3, EHD1, EHD2, EHD3, EHF, EHMT1, EID1, EIF1, EIF1AX, EIF1B, EIF2AK3, EIF2AK4, EIF2B4,
EIF2S1, EIF2S3B, EIF3A, EIF3CL, EIF3E, EIF3F, EIF3J, EIF4G2, EIF4G3, EIF5, EIF5A2, ELAVL1, ELF1, ELF2, ELF4, ELK4, ELL2, ELMO1, ELMO3, ELMOD1, ELMOD2, ELOVL2, ELOVL4, ELP1, ELP2,
ELP3, EMC1, EMC2, EMC3, EMC4, EMG1, EML3, EML6, EMSY, ENAH, ENDOD1, ENOX2, ENPP1, ENSG00000173867, ENSG00000203546, ENSG00000228144, ENSG00000254553, ENSG00000255330, ENSG00000255508, ENSG00000255639, ENSG00000255872, ENSG00000256206, ENSG00000256500, ENSG00000258465, ENSG00000258677,
ENSG00000258830, ENSG00000263020, ENSG00000264058, ENSG00000266086, ENSG00000266302, ENSG00000266728, ENSG00000267120, ENSG00000267168, ENSG00000267228, ENSG00000268107, ENSG00000268173, ENSG00000268193, ENSG00000269307, ENSG00000270149, ENSG00000271949, ENSG00000272442, ENSG00000272617, ENSG00000272772, ENSG00000272921, ENSG00000273217, ENSG00000282218, ENSG00000282278, ENSG00000283228, ENSG00000283321, ENSG00000283761,
ENSG00000283765, ENSG00000283782, ENSG00000284057, ENSG00000284431, ENSG00000284773, ENSG00000284776, ENSG00000285130, ENSG00000285238, ENSG00000285304, ENSG00000285330, ENSG00000285542, ENSG00000285585, ENSG00000285589, ENSG00000285816, ENSG00000285901, ENSG00000285943, ENSG00000285953, ENSG00000285991, ENSG00000286001, ENSG00000287694, ENSG00000287856, ENSG00000287908, ENSG00000288000, ENSG00000288258, ENSG00000288550,
ENSG00000288564, ENSG00000288640, ENSG00000288674, ENSG00000288699, ENSG00000288725, ENSG00000288894, ENSG00000288914, ENSG00000289027, ENSG00000289360, ENSG00000289697, ENSG00000290146, ENSG00000290149, ENSG00000291315, ENTPD2, ENTPD4, ENTPD5, ENTPD7, ENY2, EPB41, EPB41L2, EPB41L3, EPB41L4A, EPB41L5, EPC1, EPC2,
EPDR1, EPHA6, EPHA7, EPHB6, EPN2, EPOP, EPRS1, EPS15, EPS8, ERAL1, ERAP1, ERBB2, ERBB4, ERBIN, ERC1, ERC2, ERCC4, ERCC6, ERCC8, ERG, ERGIC1, ERH, ERI2, ERLIN2, ERMN,
ERO1B, ERP44, ESCO1, ESF1, ESPN, ESR1, ESRP2, ESYT1, ESYT2, ETF1, ETFDH, ETNK1, ETS1, ETS2, ETV1, ETV5, ETV6, EVA1C, EVI5, EVL, EWSR1, EXD2, EXOC4, EXOC5, EXOC6,
EXOC6B, EXOC8, EXOSC3, EXOSC8, EXTL3, EYA4, F11R, F2R, F2RL1, F3, F5, FA2H, FAAP100, FADS2, FAF1, FAIM2, FAM111A, FAM120B, FAM120C, FAM124A, FAM131A, FAM133B, FAM135A, FAM13B, FAM13C,
FAM149B1, FAM162A, FAM169A, FAM171A1, FAM171B, FAM177A1, FAM199X, FAM204A, FAM20B, FAM20C, FAM216A, FAM219A, FAM229B, FAM234B, FAM241B, FAM8A1, FANCA, FANCI, FAR1, FARP1, FARSB, FASTKD1, FASTKD5, FAT3, FAT4,
FAXC, FBH1, FBLL1, FBN1, FBN2, FBRSL1, FBXL13, FBXL14, FBXL16, FBXL17, FBXL20, FBXL4, FBXL5, FBXO11, FBXO16, FBXO21, FBXO22, FBXO28, FBXO3, FBXO30, FBXO32, FBXO33, FBXO8, FBXW11, FBXW7,
FCF1, FCHO2, FCHSD2, FCMR, FDFT1, FEM1B, FEM1C, FERMT2, FGD4, FGF12, FGF13, FGF14, FGFR1OP2, FH, FHIP1A, FHOD3, FIP1L1, FKBP9, FKTN, FLII, FLNC, FLOT1, FLRT2, FLT1, FMN1,
FMNL2, FMO2, FMR1, FNBP1, FNBP1L, FNDC1, FNDC3B, FOCAD, FOS, FOXC1, FOXD1, FOXG1, FOXJ3, FOXK2, FOXN3, FOXO3, FOXO3B, FOXP2, FOXP4, FOXRED2, FRAS1, FRAT2, FREM2, FRMD6, FRRS1,
FRRS1L, FRS2, FRY, FRZB, FSBP, FSD1L, FSTL1, FTCDNL1, FUBP1, FUBP3, FUCA1, FUNDC1, FUT9, FZD4, FZD6, G2E3, G3BP1, G3BP2, G6PC2, GAB1, GABBR1, GABBR2, GABPA, GABPB2, GABRA1,
GABRA2, GABRA5, GABRB2, GABRB3, GABRD, GABRG1, GAD1, GALC, GALNT10, GALNT11, GALNT12, GALNT13, GALNT17, GALNT18, GALNT3, GALNT4, GAN, GAPDH, GAR1, GARNL3, GARRE1, GARS1, GAS2L3, GAS6, GAS7,
GATA4, GATAD2A, GATAD2B, GATC, GATD1, GBA1, GBF1, GCC2, GCGR, GCLM, GCOM1, GDA, GDAP2, GDE1, GDI1, GDPD1, GDPGP1, GFOD1, GFPT1, GFRA1, GGA2, GGACT, GGPS1, GHITM, GIGYF2,
GIMAP4, GINM1, GINS4, GIT2, GJB6, GK, GK5, GLB1, GLCE, GLG1, GLI2, GLI3, GLIPR1, GLRB, GLS, GLT1D1, GLTP, GLUD1, GMCL1, GMEB1, GMFB, GMNN, GNA12, GNAI1, GNAI3,
GNAL, GNAO1, GNAQ, GNAS, GNAZ, GNB4, GNG10, GNL2, GNPTAB, GOLGA4, GOLIM4, GOLM2, GOLPH3, GOLPH3L, GOLT1B, GOPC, GORAB, GORASP2, GOT2, GPAT3, GPATCH2, GPATCH2L, GPATCH8, GPBP1, GPBP1L1,
GPC4, GPCPD1, GPD1L, GPD2, GPHN, GPLD1, GPM6A, GPM6B, GPNMB, GPR107, GPR12, GPR137B, GPR137C, GPR139, GPR150, GPR155, GPR158, GPR176, GPR180, GPR27, GPR37L1, GPR85, GPRASP1, GPRASP2, GPRIN1,
GPT2, GRAMD2A, GRAMD2B, GRB10, GREB1, GREB1L, GRIA3, GRIA4, GRID1, GRIN2A, GRIN2B, GRIN2D, GRINA, GRK5, GRM3, GRM5, GRN, GRPEL1, GRPEL2, GSAP, GSKIP, GSPT1, GSTCD, GTF2H1, GTF2I,
GTF2IRD1, GTF3A, GTF3C3, GTPBP1, GTPBP10, GTPBP2, GUCY1A1, GUCY1A2, GUCY1B1, GULP1, GZF1, H1-0, H2BC11, H2BC14, H2BC21, H2BC3, H2BC5, H3-5, H4C13, H4C2, HABP4, HACD2, HACE1, HADH, HADHA,
HADHB, HARS1, HAS2, HAT1, HAUS5, HBEGF, HBP1, HCN1, HCN3, HDGFL3, HDHD2, HDX, HEATR5A, HEATR5B, HEATR6, HECA, HECTD2, HECTD4, HECW1, HECW2, HEG1, HELLS, HELQ, HELZ, HEPACAM2,
HERC1, HERC3, HERC4, HERC5, HERPUD1, HFE, HGF, HGSNAT, HHATL, HHIP, HIBCH, HIF1A, HIGD1A, HINFP, HIPK3, HIRIP3, HIVEP1, HIVEP3, HK1, HLA-DRB1, HLF, HLTF, HMCES, HMG20A, HMGA2,
HMGB1, HMGCS1, HMGXB4, HNRNPA2B1, HNRNPA3, HNRNPH1, HNRNPH3, HNRNPK, HNRNPM, HNRNPR, HNRNPUL1, HNRNPUL2, HOMER1, HOOK1, HOXA11, HOXB9, HOXC8, HP1BP3, HPS3, HPS5, HS2ST1, HS3ST1, HS3ST3B1, HS3ST5, HS6ST2,
HS6ST3, HSD17B11, HSDL1, HSP90AA1, HSP90B1, HSPA13, HSPA1A, HSPA2, HSPA4L, HSPB7, HSPH1, HTR1A, HTR1F, HTR2C, HTR3B, HTR5A, HTRA1, HTT, IAH1, IARS1, IARS2, ICA1, ICE1, ID2, ID4,
IDE, IDI1, IER2, IER3IP1, IFFO2, IFI16, IFIH1, IFIT1, IFIT2, IFITM3, IFNAR2-IL10RB, IFRD1, IFT140, IFT38, IFT46, IFT56, IFT70A, IFT80, IFT81, IGF1R, IGFBP3, IGFLR1, IGIP, IGSF10, IK,
IKBKB, IL13RA1, IL17RA, IL1RAP, IL1RN, IL21R, IL4R, IL6ST, ILK, IMPA1, IMPACT, ING3, INHBB, INIP, INO80D, INPP1, INPP4A, INPP5B, INPP5F, INSIG1, INSIG2, INSM1, INSR, INTS2, INTS7,
INTS8, INTU, INVS, IP6K2, IP6K3, IPMK, IPO5, IPO8, IQCB1, IQGAP1, IQSEC2, IRAK4, IREB2, IRF2BP1, IRF2BPL, IRGQ, IRX5, ISL1, ISOC1, ISYNA1, ITCH, ITFG1, ITGA2, ITGA8, ITGAV,
ITGB1BP1, ITGB5, ITGB8, ITIH5, ITM2B, ITPR1, ITPR2, ITPR3, ITPRID2, ITPRIPL2, IVNS1ABP, JADE1, JADE3, JAG1, JAG2, JAK2, JAKMIP2, JAKMIP3, JARID2, JAZF1, JMJD6, JMY, JOSD1, JPH4, JPT2,
JUND, KANSL1, KANSL3, KARS1, KAT6A, KAT6B, KATNAL1, KATNBL1, KATNIP, KBTBD11-OT1, KBTBD2, KBTBD7, KBTBD8, KCNA4, KCNAB3, KCNC2, KCNC3, KCND2, KCND3, KCNH1, KCNH7, KCNH8, KCNJ3, KCNJ6, KCNJ8,
KCNK1, KCNK3, KCNMA1, KCNN3, KCNN4, KCNQ5, KCNRG, KCNT2, KCNV1, KCTD12, KCTD15, KCTD16, KCTD20, KCTD5, KCTD6, KCTD8, KCTD9, KDELR1, KDM3A, KDM4A, KDM4C, KDM5A, KDM5B, KDM5C, KDM6A,
KDM7A, KEAP1, KHDRBS2, KHDRBS3, KHNYN, KIAA0040, KIAA0408, KIAA0586, KIAA0753, KIAA0825, KIAA1217, KIAA1549, KIAA1549L, KICS2, KIDINS220, KIF13A, KIF13B, KIF14, KIF15, KIF16B, KIF1A, KIF20A, KIF21A, KIF21B, KIF24,
KIF26B, KIF2A, KIF3B, KIF3C, KIF4A, KIF5B, KIF5C, KIFAP3, KIT, KITLG, KLF11, KLF12, KLF15, KLF5, KLF9, KLHDC10, KLHDC2, KLHDC3, KLHDC9, KLHL1, KLHL11, KLHL12, KLHL13, KLHL15, KLHL18,
KLHL2, KLHL24, KLHL3, KLHL4, KLHL5, KLHL7, KLHL9, KLLN, KMT2B, KMT5B, KNOP1, KNTC1, KPNA1, KPNA3, KPNA4, KPNA5, KRCC1, KRIT1, KRT222, KSR1, KSR2, KTN1, KXD1, KYNU, LACC1,
LACTB, LACTB2, LAMA3, LAMB1, LAMB2, LAMC2, LAMC3, LAMP1, LAMTOR5, LAPTM5, LARGE1, LARP4, LBR, LCMT1, LCORL, LCP1, LDAH, LDB2, LDB3, LDHA, LDLRAP1, LEMD3, LEO1, LEPROT, LGALS3,
LGALS4, LGALS8, LGALSL, LGR4, LGR5, LHFPL2, LHFPL3, LHX2, LHX8, LIG3, LIG4, LIMCH1, LIN52, LIN54, LIN7A, LINGO2, LMAN1, LMBR1, LMBRD1, LMBRD2, LMLN, LMO3, LMO4, LMO7, LMTK2,
LMTK3, LMX1B, LNPK, LNX1, LOC128092250, LOC128706666, LONRF1, LONRF2, LOX, LOXL2, LPCAT1, LPIN2, LPP, LRATD2, LRBA, LRCH2, LRCH3, LRCH4, LRFN5, LRIG2, LRP1, LRP12, LRP1B, LRP4, LRPPRC,
LRRC1, LRRC17, LRRC19, LRRC4, LRRC4C, LRRC53, LRRC55, LRRC58, LRRC7, LRRC8B, LRRK2, LRRN1, LRRN2, LRRN3, LRRTM2, LRRTM3, LSG1, LSM11, LSM3, LSM8, LSS, LTBP1, LTN1, LUC7L, LUC7L3,
LUZP1, LYPD6, LYRM7, LYSMD2, LYSMD3, LZIC, LZTS2, MACIR, MACO1, MACROH2A1, MAFG, MAGEE1, MAGEH1, MAGI2, MAGI3, MAL2, MALT1, MAMDC2, MAMLD1, MAN1A1, MAN1B1, MAN2A1, MAN2B1, MANEA, MANSC1,
MAOA, MAP1B, MAP1LC3B, MAP2, MAP2K1, MAP2K4, MAP2K6, MAP3K2, MAP3K20, MAP3K21, MAP3K3, MAP3K4, MAP3K5, MAP3K9, MAP4, MAP4K3, MAP4K4, MAP4K5, MAP7D2, MAP9, MAPK1, MAPK14, MAPK1IP1L, MAPK4, MAPK9,
MAPKAPK5, MAPKBP1, MAPRE2, MAPT, MARCHF4, MARCHF5, MARCHF6, MARCHF7, MARCHF8, MARCHF9, MARCKSL1, MARK1, MARK3, MARS2, MAST2, MAST3, MAST4, MASTL, MATCAP2, MATN3, MATR3, MBD2, MBD6, MBLAC2, MBNL2,
MBOAT1, MBOAT2, MBTPS1, MBTPS2, MCAT, MCCC1, MCF2L2, MCFD2, MCM3AP, MCM4, MCM6, MCM7, MCM9, MCTP2, MCTS1, MDGA2, MDN1, ME1, ME2, MECOM, MED10, MED12, MED12L, MED14, MED20,
MED22, MED23, MED26, MED28, MEF2D, MEGF9, MEIS1, MEMO1, MEST, MET, METAP2, METTL14, METTL16, METTL8, METTL9, MEX3B, MFAP3L, MFF, MFN1, MFSD11, MFSD2A, MFSD6, MFSD8, MGA, MGAT2,
MGAT4A, MGAT4C, MGME1, MIA-RAB4B, MICAL1, MICAL2, MICAL3, MICALL1, MICB, MICOS10, MICU1, MICU2, MICU3, MID1IP1, MID2, MIDEAS, MIGA1, MIMS1, MIMS2, MINDY2, MINDY3, MINPP1, MIPOL1, MIS12, MIS18BP1,
MKRN1, MLLT3, MMP16, MMP28, MMUT, MN1, MNT, MOAP1, MOB1A, MOB3A, MOB3B, MOBP, MOCS3, MOG, MOGS, MON1A, MON2, MORC3, MORF4L2, MORN2, MOSPD2, MOXD1, MPC1, MPC2, MPDZ,
MPHOSPH8, MPHOSPH9, MPI, MPPED1, MPV17L2, MRAS, MRI1, MRPL16, MRPL22, MRPL35, MRPL39, MRPL42, MRPL45, MRPL46, MRPL48, MRPS12, MRPS18C, MRPS2, MRPS35, MRPS9, MRTFB, MSANTD2, MSANTD3-TMEFF1, MSANTD4, MSH2,
MSH6, MSL1, MSL3, MSS51, MT-CYB, MTA3, MTCH2, MTF1, MTF2, MTFR1L, MTG2, MTHFD1, MTHFD2L, MTIF2, MTMR1, MTMR10, MTMR14, MTMR3, MTMR4, MTMR9, MTO1, MTPN, MTRF1L, MTSS1, MTX2,
MTX3, MVB12B, MX1, MXI1, MXRA5, MYB, MYBL1, MYBPC3, MYCBP2, MYCN, MYEF2, MYH10, MYH11, MYH14, MYL12A, MYL12B, MYL6, MYL6B, MYLK, MYO15A, MYO18A, MYO1B, MYO6, MYO9A, MYO9B,
MYOF, MYOM2, MYOZ2, MYPN, MYRIP, MYT1L, MYZAP, N4BP2L2, NAA15, NAA16, NAA25, NAA30, NAA35, NAAA, NAALAD2, NAB1, NADK2, NADSYN1, NALCN, NALF1, NAMPT, NANP, NAP1L1, NAP1L3, NAPG,
NAT10, NAV1, NAV2, NBAS, NBDY, NBEA, NBPF1, NBR1, NCALD, NCAM1, NCAM2, NCAN, NCAPD2, NCAPD3, NCBP1, NCDN, NCK1, NCOA1, NCOA4, NCOR1, NCR3LG1, NCS1, NDFIP1, NDRG2, NDRG3,
NDRG4, NDST3, NDUFA8, NDUFA9, NDUFAF1, NDUFB1, NDUFC2, NDUFS1, NDUFV2, NECAB1, NECTIN3, NEFM, NEGR1, NEIL2, NEK10, NEK4, NEK7, NELFCD, NELL2, NEMF, NEMP1, NEMP2, NEO1, NETO2, NEURL1B,
NEUROD6, NEUROG2, NEXN, NF1, NFASC, NFATC2, NFATC3, NFIA, NFKB1, NFRKB, NGLY1, NHEJ1, NHS, NHSL2, NIBAN2, NID1, NIPA1, NIPA2, NIPAL2, NIPAL3, NIPBL, NISCH, NKAIN2, NKAIN4, NKAP,
NKAPD1, NKRF, NKTR, NKX2-2, NLGN1, NLGN4X, NLK, NMNAT2, NMT1, NNT, NOA1, NOAZFP, NOL4L, NOL9, NOLC1, NOP16, NOP9, NOTCH2, NOVA1, NPAS2, NPAT, NPEPPS, NPNT, NPTN, NPTX1,
NR2C1, NR2C2, NR3C1, NR4A3, NR5A2, NR6A1, NRAP, NRAS, NRBP1, NRCAM, NRDC, NREP, NRGN, NRN1, NRP2, NRXN1, NRXN3, NSA2, NSD2, NSD3, NSF, NSG1, NSL1, NSMAF, NSUN2,
NSUN3, NSUN4, NT5C1A, NT5C3A, NT5DC1, NT5DC3, NTM, NTPCR, NTRK3, NUAK1, NUBPL, NUCB2, NUCKS1, NUDCD3, NUDT12, NUDT14, NUDT19, NUMA1, NUP107, NUP133, NUP155, NUP160, NUP188, NUP205, NUP210,
NUP37, NUP43, NUP50, NUP85, NUP88, NUP98, NUTF2, NWD2, NYAP2, OAS3, OAT, OBSCN, OCLN, ODR4, OGDH, OGFRL1, OGT, OLA1, OLFM2, OLFM3, ONECUT2, OPCML, OPHN1, OPRK1, ORC5,
ORMDL1, OSBPL11, OSBPL1A, OSBPL6, OSGEP, OSGIN2, OSTF1, OSTM1, OTUD1, OTUD7B, OTULIN, OXA1L, OXCT1, OXSR1, P2RY12, P3R3URF-PIK3R3, P4HA1, PAAF1, PABIR2, PABPC3, PABPC4L, PACC1, PAFAH1B1, PAFAH1B3, PAFAH2,
PAICS, PAIP2, PAK1, PAK1IP1, PAK2, PAK5, PALLD, PALM2AKAP2, PALS1, PALS2, PAM, PAN3, PANK1, PAPOLG, PAPSS1, PAPSS2, PAQR3, PAQR5, PAQR8, PARD3, PARD6B, PARL, PARM1, PARP8, PARVA,
PATZ1, PAX9, PAXBP1, PBDC1, PC, PCCA, PCDH17, PCDH19, PCDH7, PCDH9, PCDHA1, PCDHA10, PCDHA11, PCDHA12, PCDHA13, PCDHA2, PCDHA3, PCDHA4, PCDHA5, PCDHA6, PCDHA7, PCDHA8, PCDHA9, PCDHAC1, PCDHAC2,
PCDHB12, PCDHB13, PCDHGC3, PCDHGC4, PCGF5, PCID2, PCMT1, PCMTD1, PCNP, PCNT, PCNX1, PCNX3, PCOLCE2, PCSK1, PCSK2, PCYOX1, PCYT1B, PDAP1, PDCD2L, PDCD4, PDCD6, PDCD6IP, PDCL3, PDE10A, PDE3A,
PDE4D, PDE5A, PDE7B, PDE8A, PDF, PDGFRA, PDIA4, PDK3, PDK4, PDLIM1, PDLIM4, PDPR, PDRG1, PDS5A, PDS5B, PDSS1, PDXP, PDZD2, PDZD8, PDZRN3, PEA15, PEBP1, PECR, PELI1, PELI2,
PELI3, PER2, PER3, PERP, PEX13, PEX3, PEX5L, PFKM, PGA3, PGAP1, PGAP4, PGBD1, PGGT1B, PGM2, PGM2L1, PGP, PGR, PGRMC1, PGRMC2, PHAF1, PHAX, PHF1, PHF20, PHF20L1, PHF3,
PHF6, PHIP, PHKB, PHKG2, PHLDA1, PHLDB2, PHLPP1, PHLPP2, PHYHIPL, PI15, PI4KA, PIAS1, PIAS2, PIEZO1, PIGA, PIGK, PIGM, PIGO, PIGS, PIGU, PIGX, PIK3C2B, PIK3C3, PIK3CA, PIK3CB,
PIK3R1, PIK3R2, PIK3R3, PIK3R4, PIKFYVE, PIM1, PIP4K2B, PIP4K2C, PIP4P2, PIP5K1C, PITPNA, PITPNB, PITPNM2, PITPNM3, PITRM1, PJA1, PJA2, PKD2, PKIA, PKNOX1, PLAA, PLAAT3, PLAG1, PLAU, PLCB4,
PLCD1, PLCXD3, PLD1, PLD5, PLEKHA1, PLEKHA2, PLEKHA5, PLEKHF2, PLEKHG1, PLEKHG3, PLEKHH1, PLEKHO2, PLK3, PLOD1, PLOD2, PLP1, PLP2, PLPP1, PLPP6, PLPPR2, PLPPR4, PLRG1, PLS1, PLS3, PLSCR1,
PLXDC2, PLXNA1, PLXNA2, PLXNA4, PLXNB2, PLXNC1, PNMA1, PNMA2, PNN, PNPLA6, PNPO, PNPT1, PNRC2, POC1B-GALNT4, PODXL, POFUT2, POFUT3, POGLUT1, POGZ, POLA2, POLD1, POLE2, POLE3, POLG, POLG2,
POLK, POLR1B, POLR1F, POLR2B, POLR2C, POLR2D, POLR3E, POLR3G, POM121C, POMP, POR, POSTN, POU3F2, POU3F3, PPARA, PPAT, PPFIA2, PPFIBP1, PPHLN1, PPID, PPIL6, PPIP5K1, PPIP5K2, PPM1E, PPM1G,
PPM1H, PPM1L, PPME1, PPP1R37, PPP1R7, PPP1R9A, PPP2CA, PPP2R2B, PPP2R2D, PPP2R5A, PPP2R5C, PPP2R5D, PPP2R5E, PPP4R1, PPP4R2, PPP4R3A, PPP4R3B, PPP4R4, PPP5C, PPP6R3, PPWD1, PRAG1, PRC1, PRCP, PRDM16,
PRDM2, PRDM5, PRDM8, PRDX3, PRELID1, PREPL, PREX1, PREX2, PRICKLE1, PRICKLE2, PRIMPOL, PRKAA1, PRKAA2, PRKACB, PRKAG2, PRKAR1B, PRKAR2B, PRKCA, PRKCB, PRKCE, PRKCI, PRKD3, PRKRA, PRLR, PRMT1,
PRMT2, PRMT3, PRMT6, PRNP, PROKR2, PRPF39, PRR11, PRR12, PRR14L, PRR18, PRRC2B, PRRG3, PRRG4, PRRT2, PRSS12, PRXL2A, PRXL2C, PSAP, PSD3, PSIP1, PSMA5, PSMB5, PSMB7, PSMD12, PSMD3,
PSMD6, PSMD7, PSME3IP1, PSMG1, PTAFR, PTBP1, PTCD3, PTCH1, PTCHD1, PTDSS1, PTGER3, PTGER4, PTGES3, PTGR2, PTGS1, PTK2, PTK7, PTP4A1, PTPDC1, PTPMT1, PTPN11, PTPN12, PTPN13, PTPN20, PTPN21,
PTPN3, PTPN4, PTPN9, PTPRA, PTPRB, PTPRE, PTPRK, PTPRM, PTPRN, PTPRO, PTPRZ1, PTTG1IP, PUM1, PUM2, PURA, PURG, PUS7L, PWP1, PWP2, PWWP2A, PXDC1, PXDN, PXMP4, PYGB, PYGO1,
PYGO2, QKI, QPRT, QTMAN, R3HDM1, R3HDM2, RAB10, RAB11B, RAB11FIP3, RAB11FIP4, RAB21, RAB22A, RAB28, RAB2A, RAB2B, RAB32, RAB39B, RAB3C, RAB3GAP1, RAB3GAP2, RAB3IP, RAB40B, RAB4A, RAB4B, RAB5A,
RAB5B, RAB6B, RAB6C, RAB8B, RAB9B, RABEP1, RABGAP1, RABGAP1L, RABGGTB, RACGAP1, RAD23A, RAD50, RAD51, RAD51C, RAD51D, RAD54B, RAD54L, RAD54L2, RAE1, RAF1, RAI1, RAI14, RALA, RALBP1, RALGAPA1,
RALGAPA2, RALGAPB, RALGPS1, RALGPS2, RALYL, RAMAC, RAN, RANBP1, RANBP10, RANBP2, RANBP6, RANBP9, RAP1A, RAP1GDS1, RAP2A, RAP2B, RAP2C, RAPGEF1, RAPGEF4, RAPGEF5, RAPGEF6, RAPGEFL1, RASA1, RASA3, RASAL2,
RASD1, RASD2, RASEF, RASGEF1A, RASGEF1B, RASGRF2, RASL11B, RASSF1, RASSF2, RAVER2, RB1, RB1CC1, RBBP4, RBFOX2, RBL1, RBM12, RBM12B, RBM15, RBM15B, RBM18, RBM22, RBM24, RBM25, RBM27, RBM3,
RBM33, RBM39, RBM41, RBM43, RBM47, RBM4B, RBMS1, RBMS3, RBMXL1, RC3H1, RCAN1, RCBTB2, RCC2, RCHY1, RCL1, RCOR3, RDH10, RDH11, RECQL, REEP1, REL, RELN, REP15, REPS2, RET,
RETREG3, RETSAT, REV1, REV3L, RFC1, RFFL, RFK, RFTN1, RFTN2, RFX3, RFX6, RFXAP, RGCC, RGL1, RGP1, RGPD8, RGS2, RGS3, RGS4, RGS5, RGS7BP, RHOBTB1, RHOT1, RIC3, RIC8B,
RIF1, RIMOC1, RIMS2, RIOK1, RIOK2, RIOX1, RIOX2, RIPK1, RIPOR2, RIT1, RLF, RLIM, RMC1, RMDN1, RMDN2, RMI1, RMND1, RNASEK, RNF114, RNF115, RNF121, RNF128, RNF135, RNF14, RNF144A,
RNF144B, RNF145, RNF146, RNF148, RNF152, RNF169, RNF175, RNF180, RNF182, RNF185, RNF19B, RNF2, RNF20, RNF220, RNF4, RNGTT, ROBO1, ROBO2, ROCK1, ROCK2, ROR1, RORB, RP2, RPA1, RPA3,
RPAIN, RPAP2, RPAP3, RPE, RPF1, RPGR, RPGRIP1L, RPL13A, RPL34, RPL37, RPL4, RPL41, RPN1, RPRM, RPS10-NUDT3, RPS14, RPS27A, RPS28, RPS6KA3, RPS6KA5, RPS6KA6, RPS6KB1, RPS8, RRAD, RRAGB,
RRAGC, RRAGD, RRAS2, RRBP1, RRP12, RRP15, RRP1B, RSBN1, RSBN1L, RSF1, RSL1D1, RSPRY1, RTCA, RTCB, RTF1, RTL5, RTN1, RTN3, RTTN, RUBCN, RUBCNL, RUFY1, RUFY3, RUNDC3B, RUNX1T1,
RWDD3, RXRA, RYR2, RYR3, SACK1B, SACK1F, SACM1L, SAE1, SAFB2, SAMD12, SAMD9, SAMTOR, SAP18, SAP30BP, SAP30L, SART3, SASH1, SATB2, SAV1, SBDS, SBF2, SCAF11, SCAF4, SCAF8, SCAI,
SCAMP2, SCAMP5, SCAP, SCAPER, SCARA5, SCCPDH, SCD5, SCG5, SCML2, SCN1A, SCN2A, SCN3A, SCN3B, SCN8A, SCN9A, SCP2, SCRN1, SCRN3, SCRT2, SCYL3, SDAD1, SDC3, SDE2, SDR42E1, SEC11A,
SEC14L1, SEC14L5, SEC16A, SEC22A, SEC22B, SEC23B, SEC23IP, SEC24B, SEC24C, SEC24D, SEC61A1, SEC62, SEC63, SECISBP2, SECISBP2L, SEH1L, SEL1L3, SELENBP1, SELENOI, SELENOK, SELENOP, SEMA4D, SEMA5A, SEMA6A, SEMA6C,
SEMA6D, SEMA7A, SENP2, SENP3, SENP5, SEPTIN11, SEPTIN2, SERAC1, SERBP1, SERINC1, SERINC3, SERP1, SERPINE2, SERPINH1, SERPINI1, SERTAD4, SESN1, SET, SETD1B, SETD2, SETD3, SETD5, SETD6, SETDB2, SEZ6,
SEZ6L, SEZ6L2, SF3A1, SF3A3, SF3B3, SFMBT1, SFRP1, SFSWAP, SFT2D2, SGIP1, SGK1, SGMS1, SGMS2, SGPP1, SGPP2, SGSM1, SGTA, SGTB, SH3BGRL, SH3BP5L, SH3GLB1, SH3KBP1, SHANK1, SHANK2, SHISA4,
SHISA9, SHOC2, SHROOM2, SIDT1, SIDT2, SIK1, SIK2, SIK3, SIM1, SIN3A, SIN3B, SIPA1L2, SIPA1L3, SIRAL1, SIRPA, SIRT1, SIX4, SKIDA1, SKP1, SLAIN1, SLC12A2, SLC12A5, SLC15A4, SLC16A1, SLC16A6,
SLC16A7, SLC19A2, SLC1A1, SLC1A2, SLC1A3, SLC1A4, SLC1A5, SLC22A14, SLC22A23, SLC22A5, SLC23A2, SLC24A1, SLC24A2, SLC24A4, SLC25A14, SLC25A16, SLC25A17, SLC25A23, SLC25A3, SLC25A33, SLC25A38, SLC25A39, SLC25A40, SLC25A43, SLC25A46,
SLC26A2, SLC27A4, SLC29A4, SLC2A1, SLC2A12, SLC2A13, SLC2A3, SLC2A6, SLC2A8, SLC30A4, SLC30A5, SLC30A6, SLC30A7, SLC30A9, SLC31A1, SLC33A1, SLC35B1, SLC35B2, SLC35B3, SLC35B4, SLC35D2, SLC35D2-HSD17B3, SLC35E3, SLC35F1, SLC35F5,
SLC35G2, SLC36A4, SLC37A1, SLC38A5, SLC38A9, SLC39A11, SLC39A12, SLC3A2, SLC40A1, SLC41A2, SLC43A2, SLC44A1, SLC45A3, SLC46A3, SLC49A4, SLC4A3, SLC4A4, SLC4A7, SLC4A8, SLC5A11, SLC5A3, SLC60A1, SLC61A1, SLC66A3, SLC6A17,
SLC71A1, SLC7A1, SLC7A2, SLC7A6, SLC7A8, SLC9A1, SLC9A6, SLC9A7, SLC9A8, SLCO1A2, SLCO1C1, SLF1, SLF2, SLFN11, SLFN12, SLIT2, SLITRK1, SLITRK2, SLTM, SMAD1, SMAD2, SMAD4, SMAD6, SMARCA1, SMARCA2,
SMARCA5, SMARCAD1, SMARCC1, SMARCC2, SMARCD1, SMARCE1, SMC1A, SMC4, SMC5, SMCHD1, SMCO4, SMG6, SMG7, SMIM10L2A, SMIM14, SMIM19, SMIM26, SMIM48, SMNDC1, SMPD3, SMURF1, SMYD1, SNAI2, SNAP29, SNAP91

microRNA: hsa-miR-30d-5p
